# PNR

Organism: Homo sapiens
Source: Harmonizome dataset MotifMap Predicted Transcription Factor Targets
Set type: transcription factor
Association: target gene-transcription factor associations predicted using known transcription factor binding site motifs
Measurement: association by computational motif search

Genes (49):
ZBTB40, SOAT2, WDR7, ATF7IP, CSRNP3, ATOSB, GDNF-AS1, MYBPH, RXFP4, DPP4, FOXS1, NAAA, HSD17B8, SIRT2, FGF4, FOXK1, ESRRA, TYK2, TROAP, ATXN2L, SPEG, DNAI1, STK11, PPM1G, VTA1,
SYT14, SEPTIN1, AKAP4, NFKBID, SLC25A25, LAT, TBC1D22A, SKIC2, NTRK3-AS1, PAK4, VARS1, MMP11, KCNA2, SLC39A5, UBAP1, ADAMTS20, SLC12A1, FGF14-AS2, RELT, LTBR, FBLN1, PRRX2, FCN3, RREB1
